Leber congenital amaurosis with early-onset deafness
Xenopus tropicalis, Alliance of Genome Resources disease annotations

A sensory system disease characterized by early-onset and severe photoreceptor and cochlear cell loss that has material basis in heterozygous mutation in the TUBB4B gene on chromosome 9q34.3.

Identifier: DOID:0112240
Synonyms: LCAEOD; TUBB4B-related condition; TUBB4B-RELATED DISORDERS
Parent terms: is a autosomal dominant disease; is a Leber congenital amaurosis
Evidence codes: IEA electronic annotation

Associated genes (1):
- tubb4a (tubulin beta 4A class IVa): implicated via orthology, IEA based on TUBB4B (Hsa), Tubb4b (Mmu)
